REL (REL proto-oncogene, NF-kB subunit)
Homo sapiens, ChEA3 tissue library, endocrine glands

Content: genes co-expressed with the factor in samples of this tissue

Co-expressed genes (300):
FRK, NOPCHAP1, KIAA1328, RPAP2, MIPOL1, FAM241A, KMT2C, AP000769.1, INTU, ALMS1, SMG1P3, KPNA5, ZNF91, FAM228B, SMG1P1, ZC3H11D, ATP9B, FSIP2, ERVW-1, B4GALNT2, BLOC1S6, ASTN2, KMT2A, MDN1, STK33,
CFAP69, SMG1, SMG1P5, BAZ2B, RP11-124L9.2, AC008072.1, ZNF782, ZNF460, HTR1DP1, ODF2L, MDM4, ZNF471, KRT18P57, RASEF, SMAD2, KYNU, BIRC6, LCLAT1, DDHD1, ASB3, BDP1, SCAF8, ZNF264, PEAK1, ZNF407,
UTRN, TMEM45A, FGF13, SETX, BRWD1, KANSL1, PCM1, OMG, RP11-106E7.1, RP11-665C16.1, AKR1B15, HERC1, ARID1B, RALGAPA1, REV3L, RP11-164H5.1, POLR3DP1, TRRAP, SYNE2, ZNF354B, AL136097.1, PLCG2, NIPBL, TUT4, APOL4,
ZNF808, RPL17P17, CFLAR, HLA-DQA1, DENND4C, ATXN3, SFT2D2, KIAA0825, TET2, FBXO15, TIGD1, TNRC6B, CPLANE1, AF131215.1, ATXN1, MTRFR, NF1, ADAMTSL3, VPS13D, DMXL1, ELF2, UBN2, RABGAP1L, FHIP1A, RP11-320P11.1,
CCDC169, TOGARAM1, MYCBP2, CCDC122, AC002400.1, GAPDHP39, RP11-274B21.1, SPG11, PRELID1P3, NEDD4, LYST, RP11-95J11.1, ANKRD36B, ASB9P1, HECTD4, ZNF721, DOCK11, FCRL5, SLC2A3P2, VPS13C, TVP23CP1, MYORG, ADGB, KDM4C, MON2,
MACF1, ORC4, NRSN1, SPTLC3, NOTCH2NLA, NANOGP4, POTEC, TMPPE, TMEM14EP, DNAH6, ZNF652P1, RIMBP3, HECTD1, USP34, RP11-848G14.5, BRWD3, CRYBG3, ERCC6, UGGT2, RP11-631M6.3, CCDC125, FCF1P5, CHD2, YES1P1, CCDC144A,
NDUFA3P2, TULP4, MKRN5P, RELL1, DNAH7, CHD6, SORL1, FBXW7, RP11-317B17.4, AGO3, UBE2CP1, ANKRD36, DDX18P5, RP11-117N2.2, CYP3A5, SLC68A2P, RANBP2, SULT1B1, NBPF9, SMCHD1, SLC5A3, NBPF19, SETD2, VPS13B, RALGAPA2,
TFPI, ARHGAP5, DOP1A, FNTA, CYP51A1P3, MYO9A, SON, CHD9, BPTF, FER, PPEF2, RP11-220I1.4, RP1-3E10.2, ZNF480, ZNF736, ZNF644, NDUFB4P6, ADAM32, DDX3P1, POLR2J2, RBM33, C3orf52, RP11-536C10.3, ATP8A2P2, U51561.1,
ACOT11, CHMP4BP1, METTL21AP1, AC005042.2, ABI2, NRBF2P5, ZNF621, LRBA, RP11-420K10.1, PARP14, ITSN2, SHPRH, RP5-979D14.1, RGPD8, DNM1P47, RP11-437B10.1, TYRO3P, CEP350, ZNF772, RP11-311B14.1, TBC1D8B, HTN1, ATAD2B, AKAP9, WDPCP,
AC092881.1, RUFY3, NDUFA8P1, CAP2P1, RREB1, CCT4P2, AC104058.1, CAPS2, STARD9, CTD-2553L13.7, RP11-160A9.3, OGT, KDM6A, ATF7IP, ANKRD36C, NOTCH2, FTO, RP11-16E23.4, UBE3A, RGPD5, WDR7, N4BP2L2, ARID2, RP11-277I20.2, RP11-73M18.11,
TMEM182, OTUD4P1, RP5-1100E15.4, ASH1L, ZSCAN30, NCOR1, BNIP3P42, TPH2, CTC-250P20.1, RP11-147L13.7, GREB1L, DYNC2H1, FAT4, RNF169, USP37, RP4-620E11.4, OR52B6, RP11-812I20.2, RP11-98J23.1, EFHC1, RP11-1264N5.1, GOLGB1, ANKRD36BP2, ALPK1, SLC25A39P1,
BMP2KL, GOLGA4, PPP1R12A, RP11-508N12.3, RP11-1070B7.3, HIVEP2, CDC42EP3P1, CENPC, NMNAT1P1, CAPN7, NSD1, RAPGEF6, NBAS, RP3-388M5.8, RP5-1041C10.3, PHB1P12, SYNRG, CTD-2017C7.3, TP53BP1, NONOP2, AP002962.1, ULK4, AC073410.1, RIF1, RP11-231N9.1
